Phenotype: resistance to chemicals: normal (cerulenin)
Species: Candida albicans SC5314
Database: Candida Genome Database phenotype annotations
Parent terms: is a resistance to chemicals: normal

Genes whose perturbation gives this phenotype (4):
- FAS2 (trifunctional fatty acid synthase subunit): null, heterozygous diploid, competitive growth PMID:17604452
- CDR3 (Cdr3p): overexpression, aneuploid, classical genetics PMID:9393682
- CAALFM_CR09100CA (pyridoxine 4-dehydrogenase): overexpression, heterozygous diploid, classical genetics PMID:15114480; null, homozygous diploid, classical genetics PMID:15114480
- MDR1 (Mdr1p): null, heterozygous diploid, competitive growth PMID:17604452
